Transcription factor: ETV3 (ETS variant transcription factor 3)
Species: Homo sapiens
Database: ChEA3 tissue library, urinary
Content: genes co-expressed with the factor in samples of this tissue

Co-expressed genes (300):
HECA, PHLPP1, TET3, AGO2, RASSF5, KLF3, PLEKHG6, MTF1, EP300, PIK3C2B, PRDM2, MAP3K8, PPP1R15B, ZNF609, RREB1, FOXQ1, PLEKHM1, KMT2D, FHIP1A, ATXN7, DEF6, KLF5, RAI1, REL, EXOC6B,
FOSL2, ZCCHC2, ETV6, GSK3B, PLCD3, RAPGEFL1, SIDT1, GMIP, ELF4, KHNYN, CEBPA, ASH1L, DUSP16, SFMBT1, BICDL2, FOXA1, DDI2, EDEM1, OTUD7B, ELK4, LMTK2, SERINC5, HIVEP2, DAPP1, NECTIN4,
CORO2A, ELF1, HIVEP1, EPPK1, LARP4B, KAT6A, CBLC, PTK6, RNF169, RC3H1, AHR, LCOR, SGPL1, SETD2, SATB1, ERN1, AGO4, DUSP4, TRERF1, SPIDR, MAML3, NFKB1, LHFPL2, INPP4A, MOB3C,
NCOA2, USF3, MYO9B, RLF, SNX33, ARHGAP32, SP1, DGKA, SRCIN1, CDC42BPG, SETD1B, PTGS2, ZNF217, FAM53B, RUBCN, ZNF800, RARG, RHBDL2, TCP11L2, COP1, MYCL, TET2, PRICKLE3, TRAK1, NCOA3,
ATP8B1, NCOA6, UBXN7, SLC25A39P1, IL1RN, FBXO41, ANKRD65, LARGE1, BCL2L11, MYH14, CARD6, EVPL, ZXDC, CRACR2A, ARHGAP27, CD55, PHF12, PPARGC1B, DUX4L50, ARHGEF11, PTCH2, TMC6, BORCS5, ZNF394, GNA15,
WDR20, CILK1, ARFGEF3, FXYD3, RBBP8NL, ELF3, GRHL2, CDK13, DENND1B, EEIG2, TMCC1, CBL, TRIM31, RABGAP1L, ZNF66, PUM2, HK2, SOCS7, FAM174B, IKZF2, RP11-216M21.1, SRC, TRIM62, KCNH4, VILL,
ZNF354B, DIDO1, MAP3K5, KDM5B, PLEKHH3, GPRC5A, PPP1R26P1, NIPAL1, XKR6, PHLDB3, NONOP2, TLNRD1, CDC42SE1, RP11-274B21.1, KDM7A, ADGRE2, CDK12, SLC12A6, LRATD1, MPZL3, EMP2, CREBBP, C6orf132, PPARG, STX6,
ARHGAP23P1, SYTL1, VSIG2, PABPC1, ZBED6, TMPPE, ACOX3, CDYL, TNRC18P1, SPATA31G1, ARHGAP23, ZDHHC20, BMP3, ABHD17B, INAVA, RFX7, DTX4, C16orf54, DIPK2A, KDM4B, TMEM165, FOXK1, SERTAD2, PLA2G2F, HID1,
SMAD3, BTBD7, POMK, RHOU, RNF19B, BRAF, SLAIN2, GPD2, MTMR3, ASXL2, AGO1, RP11-152F13.13, ZNF236, FER1L4, CEMIP2, RP11-470B22.1, RUNX1, ESRP1, ZNF792, PRDM1, GCSAML, SSH2, TMEM184A, H4C16, TNFRSF1B,
CASZ1, NHSL3, CHD2, CAMSAP1, SRMS, PURB, TPRXL, H2AC21, FAM193A, DUX4L18, ZXDB, ZSCAN29, TMEM154, DUOX1, FBXW7, PTPRU, PRKCH, TNFAIP2, ZBTB7C, DTX2P1, EPN3, HS3ST1, NR1D2, EHF, ST8SIA1,
TNFRSF21, PIK3R5, HNRNPA1P50, RP11-19N8.2, EHBP1L1, RAPH1, GRHL3, SLX4IP, PLEKHM1P1, ARAP2, U51561.1, MAST4, CACNA1I, N4BP1, NECTIN1, CD96, TENT4A, MED26, GAN, UBR4, ZSWIM1, PSME4, LIMD1, PWWP2B, SLC38A9,
THRB, ATP11B, ANKMY1, PEX13, CAMK1D, TMEM229B, KDM3A, SIN3A, CAMSAP2, IL1B, DUX4L17, ZFPM2, USP46, RNF39, B3GNT5, DTX2, SKIL, KDM4C, C1orf116, S100P, REXO1L6P, H4C11, RYK, RAP2B, BRWD3
